# Hypoxic and oxygen homeostasis regulation of HIF-1-alpha

Organism: Mus musculus
Source: NCI-Nature Pathway Interaction Database, Enrichment Map gene sets
Note: members projected from human orthologs

Genes (17):
- Arnt (aryl hydrocarbon receptor nuclear translocator)
- Cdkn2a (cyclin dependent kinase inhibitor 2A)
- Cops5 (COP9 signalosome subunit 5)
- Cul2 (cullin 2)
- Egln2 (egl-9 family hypoxia-inducible factor 2)
- Egln3 (egl-9 family hypoxia-inducible factor 3)
- Eloc (elongin C)
- Hif1a (hypoxia inducible factor 1, alpha subunit)
- Hif1an (hypoxia-inducible factor 1, alpha subunit inhibitor)
- Hif3a (hypoxia inducible factor 3, alpha subunit)
- Hsp90aa1 (heat shock protein 90, alpha (cytosolic), class A member 1)
- Naa10 (N(alpha)-acetyltransferase 10, NatA catalytic subunit)
- Os9 (amplified in osteosarcoma)
- Rack1 (receptor for activated C kinase 1)
- Rbx1 (ring-box 1)
- Trp53 (transformation related protein 53)
- Vhl (von Hippel-Lindau tumor suppressor)
